# arthrogryposis, renal dysfunction, and cholestasis 2

Organism: Rattus norvegicus
Source: Rat Genome Database disease ontology annotations
Evidence codes: ISO sequence orthology

An arthrogryposis, renal dysfunction, and cholestasis that has material basis in homozygous or compound heterozygous mutation in VIPAS39 on 14q24.3.

Genes annotated directly (1):
- Vipas39 (VPS33B interacting protein, apical-basolateral polarity regulator, spe-39 homolog): ISO from OMIM; ISO from ClinVar PMID:20190753

Identifier: DOID:0111354
Synonyms: ARCS2
Parent terms: is a ARC syndrome
